Ewing's sarcoma of bone
Homo sapiens, DisGeNET, all sources

UMLS: C0585474
Class: Neoplastic Process

Score below 0.1, mostly text-mined (10):
- ERBB2 (erb-b2 receptor tyrosine kinase 2)
- ABCC1 (ATP binding cassette subfamily C member 1 (ABCC1 blood group))
- NEU1 (neuraminidase 1)
- RAF1 (Raf-1 proto-oncogene, serine/threonine kinase)
- RNASE3 (ribonuclease A family member 3)
- ABCC3 (ATP binding cassette subfamily C member 3)
- NEURL1 (neuralized E3 ubiquitin protein ligase 1)
- SMUG1 (single-strand-selective monofunctional uracil-DNA glycosylase 1)
- MARCKSL1 (MARCKS like 1)
- WLS (Wnt ligand secretion mediator)
